Gene set: Myoclonus ataxia
Species: Homo sapiens
Database: Enrichr library Rare Diseases AutoRIF ARCHS4 Predictions
Set type: genes associated with a disease
Resource: https://amp.pharm.mssm.edu/geneshot/

Genes (200):
PPP2R2C, MAPK8IP3, PLEKHB1, BRSK1, PSD, MTURN, PKD1, THRA, MCF2L, BSN, FBXL16, NAPB, PIP5K1C, SEPTIN5, DIRAS1, SPTAN1, RUNDC3A, MEGF8, GRINA, PPFIA3, CDC42BPB, NPTXR, VSNL1, CLIP3, YWHAH,
DAB2IP, ATP2B2, MAP1A, FAM163B, SREBF2, CALM3, KCNC3, PDZD4, TPPP, TEF, DCTN1, SEPTIN4, PPFIA4, NCS1, ACAP3, SYT7, CAMK2A, GPRC5B, ADORA1, ABR, CADM3, CABP1, IDS, SLC6A17, STX1B,
PPP3R1, RAB3A, FAIM2, ARHGEF11, HCN2, EPB41L1, CPLX1, MAPK8IP1, LGI3, FAM131B, SV2B, KCNS1, KLC2, STXBP1, CEND1, RASGRF1, FAM168A, SPTBN4, KNDC1, CASKIN1, ATXN7L3, SYN1, GIT1, SULT4A1, KCTD2,
LMTK3, TMEM59L, NGEF, ATP2B3, PNMA8B, NDRG2, PLEKHM2, DNM1, MAPK8IP2, DIRAS2, PACSIN1, IGSF8, GRIN1, DLGAP1, CA11, CAMK2B, SLC17A7, PRKAR1B, RAP1GAP, ADGRL1, RAB6B, IQSEC2, SLC6A1, TUBB4A, MAP3K10,
PRKCZ, RPH3A, NRXN2, KCNH3, KCNJ4, HAPLN4, SLC6A7, HPCAL4, ADAM11, GABRA1, AIFM3, MINK1, CHRM1, NYAP1, DAGLA, SBF1, DLG4, GNAO1, SYNGR1, SLC1A2, AK5, YWHAG, STMN3, GNB1, CNTNAP1,
ARHGEF25, TNPO2, ADGRB2, APLP1, NPTX1, AGAP3, CTIF, SLC22A17, TOLLIP, SNCB, ARF3, RIMS3, GABBR1, LYNX1, AGAP2, CAMTA2, SYP, KCNC1, NDRG4, SLC25A23, PI4KA, DNAJC6, TMEM151B, CHN1, KCNQ2,
SLC8A2, DYNLL2, ATP1A3, CPLX2, IQSEC3, UNC5A, FBXO41, SIRPA, KCNJ9, KIF5A, TOM1L2, CLIP2, TAOK2, CAMKK2, MTSS2, VAMP2, SCAMP5, ATN1, ITPK1, NCDN, WBP2, RP5-1187M17.10, SLC12A5, PHF24, GDI1,
CLSTN3, ASPNAT, KCNA2, ATP6V0A1, SNAP25, SYN2, GAS7, MAPRE3, ABCA2, OLFM1, SPRYD3, GABRD, DNAJB2, RALGDS, B3GAT1, UNC13A, PHYHIP, PAQR6, BCL2L2, KCNT1, JPH3, SNPH, KIAA0513, SNAP91, KIF1A
